# kinase regulator activity

Organism: Mus musculus
Source: Gene Ontology annotations
Aspect: molecular function
Further genes annotated only to more specific terms: 307
Evidence codes: IBA biological aspect of ancestor; IEA electronic annotation; ISO sequence orthology

Modulates the activity of a kinase, an enzyme which catalyzes of the transfer of a phosphate group, usually from ATP, to a substrate molecule.

Genes annotated directly (4):
- Akap11 (A kinase anchor protein 11): enables, ISO
- Pik3r1 (phosphoinositide-3-kinase regulatory subunit 1): enables, IEA
- Bccip (BRCA2 and CDKN1A interacting protein): enables, ISO; IEA
- Gskip (GSK3B interacting protein): enables, IBA

Identifier: GO:0019207
Parent terms: is a enzyme regulator activity
Child terms with annotated genes: kinase activator activity (167); kinase inhibitor activity (93); protein kinase regulator activity (271); phosphatidylinositol 3-kinase regulator activity (18); 1-phosphatidylinositol-3-kinase regulator activity (5)
